Organism: Mus musculus
Source: MSigDB 2026.2.Mm, Mammalian Phenotype Ontology

Members (5):
- Eya4 (EYA transcriptional coactivator and phosphatase 4)
- Mecom (MDS1 and EVI1 complex locus)
- Tgif1 (TGFB-induced factor homeobox 1)
- Fbxo11 (F-box protein 11)
- Enpp1 (ectonucleotide pyrophosphatase/phosphodiesterase 1)

Gene list: MP_MIDDLE_EAR_POLYPS
development of numerous growths that are connected to and protrude from the mucous membrane of the middle ear
Exact source: MP:0030226
